response to cocaine
Rattus norvegicus, Gene Ontology annotations

Any process that results in a change in state or activity of a cell or an organism (in terms of movement, secretion, enzyme production, gene expression, etc.) as a result of a cocaine stimulus. Cocaine is a crystalline alkaloid obtained from the leaves of the coca plant.

Identifier: GO:0042220
Parent terms: is a response to alkaloid; is a response to oxygen-containing compound
Child terms with annotated genes: behavioral response to cocaine (27); cellular response to cocaine (11)
Aspect: biological process
Evidence codes: IDA direct assay; IEA electronic annotation; IEP expression pattern; IMP mutant phenotype; ISO sequence orthology

Genes annotated directly (81):
- Abat (4-aminobutyrate aminotransferase): involved in, IMP PMID:12373739
- Acvr2a (activin A receptor type 2A): involved in, IEP PMID:26030849
- Adgrl3 (adhesion G protein-coupled receptor L3): involved in, ISO
- Adra1a (adrenoceptor alpha 1A): involved in, ISO
- Ago2 (argonaute RISC catalytic component 2): involved in, IEP PMID:26944283
- Arc (activity-regulated cytoskeleton-associated protein): involved in, IEP PMID:21590283
- Bax (BCL2 associated X, apoptosis regulator): involved in, IEP PMID:17084983
- Bid (BH3 interacting domain death agonist): involved in, IEP PMID:24722570
- Cacng4 (calcium voltage-gated channel auxiliary subunit gamma 4): involved in, IDA PMID:21276808
- Cnr1 (cannabinoid receptor 1): involved in, IMP PMID:19401177
- Creb1 (cAMP responsive element binding protein 1): involved in, IEP PMID:27664298
- Crh (corticotropin releasing hormone): involved in, IEP PMID:21762287
- Dnm2 (dynamin 2): involved in, IEP PMID:19562697
- Dnmt3a (DNA methyltransferase 3 alpha): involved in, IEP PMID:23688924
- Dnmt3b (DNA methyltransferase 3 beta): involved in, IEP PMID:23688924
- Dpysl2 (dihydropyrimidinase-like 2): involved in, IEP PMID:19457111
- Drd3 (dopamine receptor D3): acts upstream of or within, ISO | involved in, ISO
- Eftud2 (elongation factor Tu GTP binding domain containing 2): involved in, IEP PMID:20187946
- Egr1 (early growth response 1): involved in, IEP PMID:21334415
- Elavl4 (ELAV like RNA binding protein 4): involved in, IEP PMID:19014379
- En1 (engrailed homeobox 1): involved in, IEP PMID:17070804
- Fadd (Fas associated via death domain): involved in, IEP PMID:21925237
- Fkbp5 (FKBP prolyl isomerase 5): involved in, IEP PMID:31029877
- Fmr1 (fragile X messenger ribonucleoprotein 1): involved in, IEP PMID:24810662
- Fosb (FosB proto-oncogene, AP-1 transcription factor subunit): involved in, IEP PMID:17572394; IEP PMID:22403532; IEP PMID:23665060; IEP PMID:27664298
- Fyn (FYN proto-oncogene, Src family tyrosine kinase): involved in, IEP PMID:19046409
- Gad1 (glutamate decarboxylase 1): involved in, IEP PMID:19855903
- Gad2 (glutamate decarboxylase 2): involved in, IEP PMID:29139213
- Gria1 (glutamate ionotropic receptor AMPA type subunit 1): involved in, IEP PMID:15548228; IEP PMID:20600170; IEP PMID:21613507
- Grin2a (glutamate ionotropic receptor NMDA type subunit 2A): involved in, IEP PMID:19322657
- Grin2b (glutamate ionotropic receptor NMDA type subunit 2B): involved in, IEP PMID:19322657
- Grk5 (G protein-coupled receptor kinase 5): involved in, IEP PMID:25213649
- Grm2 (glutamate metabotropic receptor 2): involved in, IMP PMID:28700935
- Hdac2 (histone deacetylase 2): involved in, IEP PMID:16670375
- Hdac5 (histone deacetylase 5): acts upstream of or within, ISO | involved in, IEP PMID:21954104
- Hnmt (histamine N-methyltransferase): involved in, IEP PMID:9231750
- Homer1 (homer scaffold protein 1): involved in, IEP PMID:18932227; IEA
- Homer2 (homer scaffold protein 2): involved in, IDA PMID:30268522; IEA
- Hsp90aa1 (heat shock protein 90 alpha family class A member 1): involved in, IEP PMID:22860061; IEA
- Hsp90ab1 (heat shock protein 90 alpha family class B member 1): involved in, IEP PMID:22860061; IEA
- Hspa5 (heat shock protein family A (Hsp70) member 5): involved in, IEP PMID:17849098
- Hspd1 (heat shock protein family D (Hsp60) member 1): involved in, IEP PMID:14557723
- Htr1b (5-hydroxytryptamine receptor 1B): involved in, IDA PMID:17509084
- Htr2a (5-hydroxytryptamine receptor 2A): involved in, IEP PMID:25213649
- Htr3a (5-hydroxytryptamine receptor 3A): involved in, IEP PMID:17105936
- Mapk1 (mitogen activated protein kinase 1): involved in, IEP PMID:19457111
- Mbd1 (methyl-CpG binding domain protein 1): involved in, IEP PMID:16670375
- Mdm2 (MDM2 proto-oncogene): involved in, IEP PMID:14625023
- Mecp2 (methyl CpG binding protein 2): involved in, IEP PMID:20711185; IDA PMID:23688924
- mt-Nd6 (NADH dehydrogenase 6, mitochondrial): involved in, IEP PMID:9261805
- Mtor (mechanistic target of rapamycin kinase): involved in, IMP PMID:20977929
- Myrf (myelin regulatory factor): involved in, IEP PMID:33120991
- Ncam1 (neural cell adhesion molecule 1): involved in, IDA PMID:16081054
- Nefh (neurofilament heavy chain): involved in, IEP PMID:24507117
- Nts (neurotensin): involved in, IEP PMID:11182247
- Oprk1 (opioid receptor, kappa 1): involved in, IEP PMID:10554970; IEP PMID:9645969
- Oprl1 (opioid related nociceptin receptor 1): involved in, IMP PMID:23219985
- Oprm1 (opioid receptor, mu 1): involved in, IEP PMID:17425581
- Oxt (oxytocin/neurophysin I prepropeptide): involved in, IEP PMID:18609307
- Oxtr (oxytocin receptor): involved in, IEP PMID:16677710
- Pgr (progesterone receptor): involved in, IDA PMID:17109827
- Pitx3 (paired-like homeodomain 3): involved in, IEP PMID:17070804
- Pnoc (prepronociceptin): involved in, IMP PMID:23219985
- Ppp1r15a (protein phosphatase 1, regulatory subunit 15A): involved in, IEP PMID:23644055
- Ppp1r1b (protein phosphatase 1, regulatory (inhibitor) subunit 1B): involved in, IDA PMID:26142455
- Prl (prolactin): involved in, IEP PMID:10871318
- Ptk2b (protein tyrosine kinase 2 beta): involved in, IEP PMID:12117546
- Rgs4 (regulator of G-protein signaling 4): involved in, IEP PMID:17632279
- Sirt1 (sirtuin 1): involved in, IEP PMID:27664298
- Sirt2 (sirtuin 2): involved in, IEP PMID:27664298
- Slc18a2 (solute carrier family 18 member A2): involved in, IEP PMID:19038779
- Slc6a1 (solute carrier family 6 member 1): involved in, IEP PMID:12832547
- Smad3 (SMAD family member 3): involved in, IEP PMID:26030849
- Smpd1 (sphingomyelin phosphodiesterase 1): involved in, IDA PMID:14736491
- Snca (synuclein alpha): involved in, IEP PMID:14622225
- Sncg (synuclein, gamma): involved in, IEP PMID:14622225
- St8sia2 (ST8 alpha-N-acetyl-neuraminide alpha-2,8-sialyltransferase 2): involved in, IEP PMID:21536109
- Tacr3 (tachykinin receptor 3): involved in, IMP PMID:17445241
- Tiam1 (TIAM Rac1 associated GEF 1): involved in, IEP PMID:23745104
- Tub (TUB bipartite transcription factor): involved in, IEP PMID:25213649
- Ube3a (ubiquitin protein ligase E3A): involved in, IEP PMID:24810662

Genes annotated directly: acts upstream of or within, ISO (7):
- Cdk5 (cyclin-dependent kinase 5)
- Chrnb2 (cholinergic receptor nicotinic beta 2 subunit)
- Drd1 (dopamine receptor D1)
- Drd2 (dopamine receptor D2)
- Drd5 (dopamine receptor D5)
- Gprin3 (GPRIN family member 3)
- Slc6a3 (solute carrier family 6 member 3)

Further genes annotated to more specific terms (22):
Acod1, Adra1b, Bdnf, Cartpt, Ccna2, Comt, Crebbp, Crhbp, Crhr1, Drd4, Ehmt2, Mapre3, Nos1, Parp1, Sdk1, Slc1a1, Slc1a2, Slc1a3, Slc6a4, Src, Srcin1, Tgm2
